Estrogen receptor beta (ESR2)
Therapeutic Target Database, successful target

Gene: ESR2
Synonyms: Oestrogen receptor beta; Nuclear receptor subfamily 3 group A member 2; NR3A2; Erbeta; ESTRB; ER-beta; Beta-1
Class: Nuclear hormone receptor
Function: Binds estrogens with an affinity similar to that of ESR1, and activates expression of reporter genes containing estrogen response elements (ERE) in an estrogen-dependent manner. Isoform beta-cx lacks ligand binding ability and has no or only very low ere binding activity resulting in the loss of ligand-dependent transactivation ability. DNA-binding by ESR1 and ESR2 is rapidly lost at 37 degrees Celsius in the absence of ligand while in the presence of 17 beta-estradiol and 4-hydroxy-tamoxifen loss in DNA-binding at elevated temperature is more gradual. Nuclear hormone receptor.

Drugs by highest clinical status
Approved: Trilostane (modulator); Conjugated Estrogens (antagonist); ARZOXIFENE (inhibitor); Estrogen (agonist)
Phase 3: MF-101 (antagonist); Premarin/Pravachol (modulator)
Phase 2/3: Genistein (modulator)
Phase 2: AUS-131 (agonist); ERB-041 (agonist); Erteberel (agonist)
Phase 1/2: VG-101 (agonist)
Phase 1: ERB-257 (agonist); NARINGENIN (inhibitor)
Withdrawn from market: HEXESTROL (inhibitor); BITHIONOL (inhibitor)
Discontinued in Phase 3: EM-800 (antagonist)
Discontinued in Phase 2: ERA-923 (inhibitor)
Discontinued in Phase 1: ERB-196 (agonist); HE2100 (inhibitor)
Terminated: ICI-164384 (inhibitor); ZK-119010 (inhibitor); LY-117018 (inhibitor)
Investigative: 3,4,6-Trihydroxy-2-(4-hydroxy-phenyl)-inden-1-one (inhibitor); 7-hydroxy-1,2,9,9a-tetrahydrofluoren-3-one (inhibitor); 7-hydroxy-3-(4-hydroxyphenyl)-3H-quinazolin-4-one (inhibitor); 4-(4-HYDROXYPHENYL)-1-NAPHTHALDEHYDE OXIME (inhibitor); GTx-878 (agonist); Para-Mercury-Benzenesulfonic Acid (inhibitor); PHTPP (antagonist); 5,7-dihydroxy-3-phenyl-3H-quinazolin-4-one (inhibitor); 3-hydroxy-4,7-dimethyl-6H-benzo[c]chromen-6-one (inhibitor); diarylpropionitril (agonist); 3-hydroxy-4,10-dimethyl-6H-benzo[c]chromen-6-one (inhibitor); TUPICHINOL C (inhibitor); GTx-822 (modulator); 6-(2-Hydroxy-phenyl)-naphthalen-2-ol (inhibitor); NDC-1022 (agonist); THIOGENISTEIN (inhibitor); 3-(4-Hydroxy-phenyl)-4H-chromen-7-ol (inhibitor); KB-9520 (agonist); 2-(4-Hydroxy-phenyl)-1-p-tolyl-3H-inden-5-ol (inhibitor); 3,6-Dihydroxy-2-(4-hydroxy-phenyl)-inden-1-one (inhibitor); 3-hydroxy-4-methyl-6H-benzo[c]chromen-6-one (inhibitor); ERB-002 (agonist); HPTE (antagonist); 3-[1-ethyl-2-(3-hydroxyphenyl)butyl]phenol (inhibitor); 2-(4-Hydroxy-phenyl)-quinolin-6-ol (inhibitor); Nafoxidine (inhibitor); [1,1':2',1'']Terphenyl-4'-carbaldehyde oxime (inhibitor); 2-(6-Hydroxy-naphthalen-2-yl)-benzooxazol-6-ol (inhibitor); 6-ethyl-4,7-dimethyl-6H-benzo[c]chromene-3,8-diol (inhibitor); 4-(3-phenyl-1H-indol-2-yl)phenol (inhibitor); 4-[1,2-bis(4-hydroxyphenyl)vinyl]phenol (inhibitor); 4,10-dimethyl-6H-benzo[c]chromene-3,8-diol (inhibitor); 7-Allyl-2-(4-hydroxy-phenyl)-benzooxazol-5-ol (inhibitor); 6-(4-Hydroxy-2-methyl-phenyl)-naphthalen-2-ol (inhibitor); 1-CHLORO-6-(4-HYDROXYPHENYL)-2-NAPHTHOL (inhibitor); 5-Chloro-2-(4-hydroxy-phenyl)-benzooxazol-6-ol (inhibitor); 2-(6-Hydroxy-naphthalen-1-yl)-benzooxazol-5-ol (inhibitor); 2-(3-hydroxyphenyl)-1,2'-spirobi[1H-indene]-5-ol (inhibitor); 3-chloro-4-(4-hydroxyphenyl)salicylaldoxime (inhibitor); 2-(4-HYDROXY-PHENYL)BENZOFURAN-5-OL (inhibitor); COUMESTROL (inhibitor); 4-[1,2-bis(4-hydroxyphenyl)pent-1-enyl]phenol (inhibitor); 2-(4-Hydroxy-phenyl)-7-propenyl-benzooxazol-5-ol (inhibitor); 5-Chloro-2-(4-hydroxy-phenyl)-quinolin-6-ol (inhibitor); 2-(6-Hydroxy-naphthalen-2-yl)-benzooxazol-5-ol (inhibitor); 2-(4-Hydroxy-phenyl)-7-isopropyl-benzooxazol-5-ol (inhibitor); 6-(2-Chloro-4-hydroxy-phenyl)-naphthalen-2-ol (inhibitor); bisphenol A (agonist); DIHYDRORALOXIFENE (inhibitor); 2-(3-hydroxyphenyl)-1,2'-spirobi[1H-indene]-6-ol (inhibitor); 4-[2,2-bis(4-hydroxyphenyl)-1-methylvinyl]phenol (inhibitor); 7-Butyl-2-(4-hydroxy-phenyl)-benzooxazol-5-ol (inhibitor); 8-(2,2-dimethylpropyl)naringenin (inhibitor); 4-(6-Hydroxy-benzooxazol-2-yl)-benzene-1,3-diol (inhibitor); 2-(4-Hydroxy-phenyl)-7-methoxy-benzofuran-5-ol (inhibitor); 3-(2-Hydroxy-phenyl)-benzo[d]isoxazol-6-ol (inhibitor); R,R-THC (antagonist); 2-(4-Hydroxy-phenyl)-7-propyl-benzooxazol-5-ol (inhibitor); 1,8-Dichloro-6-(4-hydroxy-phenyl)-naphthalen-2-ol (inhibitor); 6-Chloro-2-(4-hydroxy-phenyl)-benzooxazol-5-ol (inhibitor)
Investigative: 2-(4-Hydroxy-phenyl)-7-methoxy-benzooxazol-5-ol (inhibitor); 8-n-undecylnaringenin (inhibitor); 7-Chloro-2-(4-hydroxy-phenyl)-benzofuran-5-ol (inhibitor); BROUSSONIN A (inhibitor); 4-[1,2-bis(4-hydroxyphenyl)hex-1-enyl]phenol (inhibitor); 7-Ethyl-2-(4-hydroxy-phenyl)-benzooxazol-5-ol (inhibitor); WAY200070 (agonist); 6-(4-Hydroxy-phenyl)-naphthalen-2-ol (inhibitor); 2-(4-Hydroxy-phenyl)-7-phenyl-benzooxazol-5-ol (inhibitor); 6-(4-Hydroxy-phenyl)-1-methyl-naphthalen-2-ol (inhibitor); 8-methylnaringenin (inhibitor); 3-(4-Hydroxy-phenyl)-benzo[d]isoxazol-5-ol (inhibitor); 2-(3-Chloro-4-hydroxy-phenyl)-benzooxazol-6-ol (inhibitor); 8-Chloro-6-(4-hydroxy-phenyl)-naphthalen-2-ol (inhibitor); 4-Benzo[d]isoxazol-3-yl-benzene-1,3-diol (inhibitor); 2-(4-Hydroxy-phenyl)-benzooxazol-6-ol (inhibitor); 7-(4-Hydroxy-phenyl)-naphthalen-2-ol (inhibitor); 8-(3-methylbutyl)naringenin (inhibitor); 4,7-dimethyl-6H-benzo[c]chromene-3,8-diol (inhibitor); 2-(3-Fluoro-4-hydroxy-phenyl)-benzooxazol-5-ol (inhibitor); 3'-Methoxy-4'Hydroxyclomiphene (inhibitor); 2-(3-Fluoro-4-hydroxy-phenyl)-benzooxazol-6-ol (inhibitor); 3-(4-Hydroxy-phenyl)-benzo[d]isoxazol-6-ol (inhibitor); Trans-hydroxytamoxifen (antagonist); 3,8-dihydroxy-4-methyl-6H-benzo[c]chromen-6-one (inhibitor); 2-(4-Hydroxy-phenyl)-7-methyl-benzofuran-5-ol (inhibitor); 4-(6-Hydroxy-benzooxazol-2-yl)-benzene-1,2-diol (inhibitor); 6-(2-Fluoro-4-hydroxy-phenyl)-naphthalen-2-ol (inhibitor); 8-benzylnaringenin (inhibitor); 2-(3-Butoxy-4-hydroxy-phenyl)-benzooxazol-6-ol (inhibitor); 8-Fluoro-6-(4-hydroxy-phenyl)-naphthalen-2-ol (inhibitor); 2-Naphthalen-1-yl-benzooxazol-6-ol (inhibitor); 6-(4-Hydroxy-phenyl)-1-nitro-naphthalen-2-ol (inhibitor); 4,6,6,7-tetramethyl-6H-benzo[c]chromene-3,8-diol (inhibitor); 3,8-dihydroxy-7-methyl-6H-benzo[c]chromen-6-one (inhibitor); 6-(3-Hydroxy-phenyl)-naphthalen-1-ol (inhibitor); 4-[1,2-bis(4-hydroxyphenyl)but-1-enyl]phenol (inhibitor); 4-(2-phenyl-1H-benzo[d]imidazol-1-yl)phenol (inhibitor); 5-Bromo-2-(4-hydroxy-phenyl)-quinolin-6-ol (inhibitor); 8-n-heptylnaringenin (inhibitor); 4-(2-phenyl-1H-indol-3-yl)phenol (inhibitor); 2-(3-Chloro-4-hydroxy-phenyl)-benzooxazol-5-ol (inhibitor); 6-(3-Chloro-4-hydroxy-phenyl)-naphthalen-2-ol (inhibitor); 7-Bromo-2-(4-hydroxy-phenyl)-benzofuran-5-ol (inhibitor); 4-Naphthalen-2-yl-phenol (inhibitor); 2-(4-Hydroxy-phenyl)-4-methoxy-quinolin-6-ol (inhibitor); 8-n-pentylnaringenin (inhibitor); 6-(4-Hydroxy-phenyl)-1-methoxy-naphthalen-2-ol (inhibitor); 6-(3,5-Difluoro-4-hydroxy-phenyl)-naphthalen-2-ol (inhibitor); 2-(4-Hydroxy-phenyl)-benzooxazol-5-ol (inhibitor); 4',5,7-trihydroxy-6,8-dimethylisoflavone (inhibitor); 2-phenyl-1,2'-spirobi[1H-indene]-5'-ol (inhibitor); 4,6,7-trimethyl-6H-benzo[c]chromene-3,8-diol (inhibitor); 4,6,7,10-tetramethyl-6H-benzo[c]chromene-3,8-diol (inhibitor); ZK-164015 (inhibitor); 6-(4-Hydroxy-2-methoxy-phenyl)-naphthalen-2-ol (inhibitor); 2,3-diphenyl-1H-indole (inhibitor); GNF-PF-3037 (inhibitor); 4-(5-Hydroxy-benzooxazol-2-yl)-benzene-1,3-diol (inhibitor); Doxorubicin-Formaldehyde Conjugate (inhibitor)
Investigative: 7-Ethynyl-2-(4-hydroxy-phenyl)-benzooxazol-5-ol (inhibitor); 3-(6-Hydroxy-benzooxazol-2-yl)-benzene-1,2-diol (inhibitor); 1-Bromo-6-(4-hydroxy-phenyl)-naphthalen-2-ol (inhibitor); 4,6,10-trimethyl-6H-benzo[c]chromene-3,8-diol (inhibitor); 7-Phenyl-naphthalen-2-ol (inhibitor); 3-hydroxy-8,10-dimethyl-6H-benzo[c]chromen-6-one (inhibitor); 2-(5-Hydroxy-naphthalen-1-yl)-benzooxazol-6-ol (inhibitor); 4-(3-(4-hydroxyphenyl)-1H-indol-2-yl)phenol (inhibitor); 6-Phenyl-naphthalen-2-ol (inhibitor); 6-(2,6-Difluoro-4-hydroxy-phenyl)-naphthalen-2-ol (inhibitor); 2-(2-Chloro-4-hydroxy-phenyl)-benzooxazol-5-ol (inhibitor); 6-(4-Hydroxy-phenyl)-1-phenyl-naphthalen-2-ol (inhibitor); 8-n-propylnaringenin (inhibitor); 3-(5-Hydroxy-benzooxazol-2-yl)-benzene-1,2-diol (inhibitor); 2-(4-Hydroxy-naphthalen-1-yl)-benzooxazol-6-ol (inhibitor); EFFUSOL (inhibitor); 8-n-nonylnaringenin (inhibitor); 2-(4-hydroxyphenyl)-1,2'-spirobi[1H-indene]-5-ol (inhibitor); 6-(3-Fluoro-4-hydroxy-phenyl)-naphthalen-2-ol (inhibitor); 6-(2,5-Difluoro-4-hydroxy-phenyl)-naphthalen-2-ol (inhibitor); 8-(2-methylpropyl)naringenin (inhibitor); WAY-169916 (inhibitor); 2-(6-Hydroxy-naphthalen-1-yl)-benzooxazol-6-ol (inhibitor); 2-(4-Hydroxy-phenyl)-7-vinyl-benzooxazol-5-ol (inhibitor); 1,2-Bis-(4-hydroxy-phenyl)-3H-inden-5-ol (inhibitor); 1-Fluoro-6-(4-hydroxy-phenyl)-naphthalen-2-ol (inhibitor); 7-(3-Hydroxy-phenyl)-naphthalen-2-ol (inhibitor); 4-Chloro-2-(4-hydroxy-phenyl)-quinolin-6-ol (inhibitor); 4-Bromo-2-(4-hydroxy-phenyl)-quinolin-6-ol (inhibitor); 4-Ethynyl-2-(4-hydroxy-phenyl)-quinolin-6-ol (inhibitor); 4-Ethyl-2-(4-hydroxy-phenyl)-quinolin-6-ol (inhibitor); 6-(4-Hydroxy-phenyl)-naphthalen-1-ol (inhibitor); 2-(4-Hydroxy-phenyl)-4-vinyl-quinolin-6-ol (inhibitor); SOPHORAFLAVANONE B (inhibitor); Geldanamycin-estradiol hybrid (inhibitor); CP-409069 (inhibitor); CP-394531 (inhibitor); 6-(3-Hydroxy-phenyl)-naphthalen-2-ol (inhibitor); MORIN (inhibitor); daidzein (inhibitor); Acetate Ion (inhibitor)
